sweet taste receptor complex
Bos taurus, Gene Ontology annotations

A protein complex which is capable of sweet taste receptor activity.

Identifier: GO:1903767
Parent terms: is a taste receptor complex
Aspect: cellular component
Evidence codes: IBA biological aspect of ancestor; IEA electronic annotation

Genes annotated directly (2):
- TAS1R2 (taste 1 receptor member 2): part of, IBA; IEA
- TAS1R3 (taste 1 receptor member 3): part of, IEA
